# Propanoate metabolism

Organism: Homo sapiens
Source: INOH, ConsensusPathDB

Genes (25):
- ACAA1 (acetyl-CoA acyltransferase 1)
- ACAA2 (acetyl-CoA acyltransferase 2)
- ACAD11 (acyl-CoA dehydrogenase family member 11)
- ACADM (acyl-CoA dehydrogenase medium chain)
- ACSS2 (acyl-CoA synthetase short chain family member 2)
- ALDH1A1 (aldehyde dehydrogenase 1 family member A1)
- ALDH1A2 (aldehyde dehydrogenase 1 family member A2)
- ALDH1B1 (aldehyde dehydrogenase 1 family member B1)
- ALDH2 (aldehyde dehydrogenase 2 family member)
- ALDH3A2 (aldehyde dehydrogenase 3 family member A2)
- ALDH6A1 (aldehyde dehydrogenase 6 family member A1)
- ALDH7A1 (aldehyde dehydrogenase 7 family member A1)
- ALDH9A1 (aldehyde dehydrogenase 9 family member A1)
- ECHS1 (enoyl-CoA hydratase, short chain 1)
- EHHADH (enoyl-CoA hydratase and 3-hydroxyacyl CoA dehydrogenase)
- HADHA (hydroxyacyl-CoA dehydrogenase trifunctional multienzyme complex subunit alpha)
- HADHB (hydroxyacyl-CoA dehydrogenase trifunctional multienzyme complex subunit beta)
- LDHA (lactate dehydrogenase A)
- LDHAL6B (lactate dehydrogenase A like 6B)
- LDHB (lactate dehydrogenase B)
- LDHC (lactate dehydrogenase C)
- MCEE (methylmalonyl-CoA epimerase)
- MMUT (methylmalonyl-CoA mutase)
- PCCA (propionyl-CoA carboxylase subunit alpha)
- PCCB (propionyl-CoA carboxylase subunit beta)
